Organism: Mus musculus
Source: MSigDB 2026.2.Mm, GO biological process

Members (1414):
Or14a256, Plcb2, Or1a1b, Pip, Arr3, Or2w1, Or8g50, Or4c123, Pglyrp4, Or6c216, Or4d6, Or8g34, Or52i2, Or2w4, Or2g25, Or5e1, Kcnmb4, Or51l4, Opn4, Pak1, Or52e3, Or8k39, Or10am5, Gucy2f, Or1j15,
Or1x6, Or14c43, Pcdh15, Or51b4, Or4f14, Or5p1, Or5p4, Or2t44, Or7g33, Or9g19, Or6c214, Or4f53, Or1ad8, Or14c46, Or4c3d, Or10x4, Or5p68, Or6s1, Or10d5j, Or10j7, Or4a2, Or5l13, Tas2r122, Or5m8, Or6ae1,
Or12d12, Or6c7, Or7g30, Or9a2, Or6c6, Or4a71, Or13l2, Or10n1, Cabp1, Or5w14, Rtp4, Aipl1, Or4c108, Or10j5, Or4e5, Or5g9, Ryr2, Or1j18, Or8b1, Gnat2, Or14j3, Or5b3, Or10ab4, Or6c70, Stim1,
Or5w20, Or1q1, Or4p7, Or10aa1, Or52ae9, Or52e8b, Or6f2, Or14a258, Or13a19, Or52z14, Or5m11b, Or10ag59, Rrh, Or10al3, Or9i16, Or5w19, Tac4, Or12j2, Or11h4, Or4a74, Or5ak4, Or4b12, Or10j27, Or10ak14, Or10d5,
Or56a4, Or6b1, Or2y12, Or10w3, Or7g18, Or3a1c, Tas2r109, Or2g7, Or6c205, Or4c114, Or1l8, Or8k16, Rom1, Or7g16, Or2l13b, Or4f60, Or13c7d, Or8k28, Or6c217, Or51a6, Or14j2, Or14a259, Or11h6, Or5bh3, Or8b55,
Or5h19, Or6c211, Or9m2, Vmn2r5, Or2aj6, Or9a4, Strc, Best1, Or7e168, Or51f5, Or8b38, Or11g26, Or1e33, Kcnmb2, Or5p50, Trpa1, Slc12a2, Or8s5, Or4d10, Or52e19, Or11j4, Or8g55, Or52d3, Or7e176, Vmn2r83,
Or51ac3, Or51r1, Or9s23, Tas2r134, Or2i1, Or10aa3, Or52d13, Or6c209, Or52n4, Or51q1, Or2y16, Or4k52, Or51a5, Or4d2, Or1e23, Or11q2, Or5p53, Or5h17, Rgs9, Tas2r129, Tnf, Or52x1, Rgs9bp, Or4f6, Or13c7b,
Or12j3, Grm8, Or8c15, Or4b1, Or56b2, Or1e22, Or2n1b, Or4c104, Or2d3, Piezo2, Or51g1, Or5p73, Or4c112, Or6c3, Or6f1, Or10ag53, Or8g23, Or6c1b, Or52ac1, Itgav, Or8g21, Or2y1e, Or8b12i, Or5ak23, Or52k2,
Or55b3, Or7d9, Tulp1, Or5d20, Or4d5, Or10ag57, Or1o1, Rgr, Csrp3, Or6c201, Or5ac16, Or6c38, Or6b13, Or5h23, Or8k35, Or5b112, Or6c3b, Or8k27, Or5b116, Or13ae2, Rho, Or52e15, Or51i1, Or5p6, Or51ah3,
Tas2r126, Or4a78, Or5p72, Gngt1, Or4k40, Or8k37, Or10k2, Or5d45, Or8k23, Or1o2, Or4c35, Or10ak12, Nod2, Or5p63, Crb1, Or52n2c, Or11g25, Or7c70, Calm1, Or4s2b, Or52a5b, Or10ab5, Pkd2l1, Or52m1, Or4a77,
Or10a2, Or2ag18, Or10a3b, Tas2r110, Or11l3, Or56a3b, Or52ab4, Or5bb12, Chrna10, Or2y8, Grk1, Rtp1, Or4p23, Or7a39, Or10d4c, Or5b124, Or5an6, Or6y1, Or52b3, Or5m3b, Cdhr2, Or1e25, Or4c100, Or52r1c, Or2y13,
Or12e1, Or2ab1, Cadm1, Or4k49, Or6b6, Or10q1, Or2y3, Or5p64, Or1e16, Or51f23b, Or10al4, Or51a24, Or5b117, Or7a38, Or8j3, Or7g17, Or52n20, Or14j6, Or8s2, Or4a81, Or5d16, Or9s18, Or8b40, Or4c1, Gnb3,
Or9g3, Or6c5, Or8k24, Or2m12, Or2z8, Or5as1, Or10a3, Or2m13, Ntrk1, Tas2r106, Or13a17, Or5b111, Gpr88, Ptprq, Or6c69b, Or13e8, Or51f1e, Or56b34, Or8b36, Extl3, Pcp2, Or6c2, Or10ak9, Or10a3n, Or51v8,
Or4c126, Or5an9, Or13g1, Or8b12c, Cabp5, Or5ac23, Or1j1, Or12e13, Scn9a, Tas2r103, Or4k77, Or52s1, Or8b44, Or2a51, Or3a10, Piezo1, Or4c101, Or8b3, Mmp24, Or56b35, Or2y1c, Or7a37, Or2v2, Or8d4, Or52s6,
Or4d10c, Or8g18, Or8b101, Or7r1, Or5ac25, Or9r7, Or10p1, Or10d1, Or4c115, Or13c7, Ffar4, Or2aj5, Or12d17, Sema5b, Or4a47, Or1aa2, Or5b98, Parg, Or51i2, Or4c11, Or4f56, Or4c117, Or10al7, Or13d1, Or5d46,
Scrn3, Vmn2r26, Sema5a, Or8s16, Or8g36, Or11g1, Cabp4, Or8g2b, Or5b97, Cartpt, Or52e18, Or5ac17, Or51b17, Or6c66b, Or51b6, Or2t45, Ly96, Pkd1l2, Or5k17, Or5b106, Or4c110, Or4c12b, Or1n1, Or5t5, Or8g4,
Or4g16, Or4c118, Or8g33, Or4d1, Or5an1c, Or5ak20, Or1j14, Adgrv1, Or8k33, Or5w17, Vmn2r81, Or4c122, Or5d38, Or8b46, Or8a1b, Or8c16, Vmn2r7, Or5d37, Or52a5, Or4f58, Vmn2r82, Or2t35, Or52h7, Calm3, Or5al5,
Or52u1, Or1o3, Azgp1, Or5k16, Or6c203, Or2w2, Or10q3, Or11g27, Or2y1b, Or5b121, Or12k7, Or8u8, Or4x6, Or1d2, Or5p70, Tas2r116, Or8k25, Or6c204, Asic3, Or6k14, Or51af1, Or51f1d, Or1e1c, Or8b50, Nf2,
Or2t46, Or4k51, Drgx, Or8c13, Asic2, Or10ak7, Lxn, Or5ar1, Or4k41, Or8g24, Pkdrej, Or9k2, Or5an1b, Or4f14b, Or6c2b, Or8g28, Or6c208, Or5a1, Or4a79, Or2y1g, Or5t9, Or8b53, Or14c39, Or2y1d, Pawr,
Or4n5, Or3a1, Or7c19, Or4n4, Igf1, Or1j10, Scarb1, Or2z9, Or7a40, Or51aa2, Pkd2, Trem2, Nox3, Or1e34, Or1n2, Or5v1, Pigr, Guca1b, Or14c41, Syt1, Or5t17, Pde6b, Or6d15, Or2h1, Or14c45,
Or10h28, Or52b2, Or4c109, Or51e2, Or8b48, Or11g2, Or5o1, Or4c103, Nlrc4, Or2r11, Or6c8, Or51p1, Scn1a, Prcd, Or8k41, Tas2r124, Or14c44, Or2n1d, Nod1, Or6c76b, Or56b1, Or10g3, Chrna5, Or52e19b, Or13a26,
Or8k53, Tas1r2, Ephb1, Or9m1, Or5t7, Or8b3b, Or5k14, Or2ag19, Slc24a2, Pde6c, Or7d11, Or8b56, Or5m3, Or10z1, Or6z7, Or10ag58, Or1e1, Or52h1, Or4f14d, Or2aa1, Or10v9, Or2b11, Or2w6, Or1n1b, P2rx2,
Or10a4, Scn11a, Or8c9, Or8d23, Arrb2, Rtp3, Nlrp3, Smo, Or5w13, Or4f47, Or10d4, Or10g3b, Tas2r115, Or5d35, Or9q2, Or4c107, Or2a52, Fech, Tas2r108, Or8k3b, Or5k8, Or4k45, Or4k2, Or7g23, Tlr4,
Kit, Or5b108, Or4k42, Or12e9, Or8g51, Or13c25, Or1b1, Or10g1, Or5p78, Or4a76, Pglyrp2, Or8c11, Pkd1, Or8d1, Or2f1, Or52n5, Or4c113, Or10a3m, Or4c31, Or6z3, Or8b47, Or11h23, Or7g25, Kcnk2, Or8g19,
Or8g20, Or13p5, Or9g20, Or2t47, Or6b2, Or10ag2, Or2g1, Or52p1, Tas2r104, Or5b104, Cd209b, Or7g29, Jup, Or4f14c, Tas2r113, Or5g26, Or2k2, Prph2, Tas2r121, Or7g12, Or2j3, Or6c213, Or5m9, Or5ap2, Or6z5,
Or2ag12, Or4g7, Or4b1d, Or2d3b, Or8g26, Or5g23, Or2aj4, Or4c15, Or52a24, Or4d10b, Opn1sw, Rpe65, Or7g21, Or10ak13, Or10u4, Or5d41, Or2ak7, Or51t4, Ngfr, Or2y1, Or8b42, Or1j21, Srpx, Or7h8, Pglyrp3,
Or12e10, Or10g1b, Or4a73, Or13a28, Nr4a1, Cabp2, Or4k15c, Or13f5, Or1e35, Or5b122, Or2a20, Or51a25, Or8c20, Or52ad1, Or6c212, Or5p52, Or5m10, Or10ak16, Pkd2l2, Or8c8, Or51d1, Or8g2, Or3a4, Or6c88, Serpine2,
Or1e17, Or13a25, Or10q12, Or5m12, Or5d14, Or2d36, Or9s15, Or5m13b, Or51k1, Whrn, Ano3, Or4p22, Or2b7, Or1j12, Or10h1b, Or52n3, Vmn2r3, Or5h18, Or8g35, Or1j11, Or4a72, Or4k1, Or5b119, Or2ad1, Or1ak2,
Or10d3, Or6z6, Or1a1, Lhfpl5, Or52n2, Or8b52, Kcnk3, Or2y6, Or2b2b, Or5l14, Or1e31, Ttn, Or5bs2, Or5p61, Or4c106, Or52b1, Or52b4, Or2a7, Or8k40, Pglyrp1, Or12j5, Or8d1b, Ppef1, Or8d2b, Or52e2,
Or10a48, Disc1, Kcnmb3, Or5k1b, Or5au1, Or2b4, Or9s14, Or2n1, Or4b13, Or52e7, Lpo, Or3a1d, Or2q1, Or1j13, Or2l5, Or5ac21, Or6c6c, Or5af2, Or10ak11, Or51ab3, Or8b12b, Or9g8, Or51ag1, Or8k30, Or52j3,
Or52z12, Or9s27, Or11a4, Or8b43, Tlr6, Or5p80, Foxf1, Or1e30, Or5j3, Naip5, Or8b1b, Or52ab2, Or6c207, Or5p58, Or51e1, Kcnmb1, Or1j19, Or13j1, Or2t1, Or52z1, Phf24, Or10ad1b, Clec4n, Or4q3, Or52ae7,
Naip1, Wdr47, Or1j20, Or7a42, Pdzd7, Tcap, Or6k2, Or6d14, Or4m1, Tas2r123, Or8s10, Or10j2, Or7e173, Or2d2, Or4k48, Or1af1, Calca, Or8g27, Or10j3, Or51b6b, Or8g32, Or6b2b, Or8b49, Calm2, Or2b2,
Or5al7, Or4f52, Or11i1, Or5p54, Or51v14, Or8s8, Grin2b, Or2ak4, Kcnq1, Or1o4, Or1j16, Ywhab, Tas2r119, Otop1, Atp2b2, Or5b113, Or8h8, Or1e21, Or6d13, Or14c40, Or4a70, Or5p66, Or7a35, Gnb1, Or6c35,
Or5d43, Or10v1, Or10q1b, Or4c120, Or2av9, Rcvrn, Or9g4b, Tas2r139, Or5p69, Or4l1, Or2v1, Or7g26, Gucy2e, Or5c1, Or1j4, Or1e19, Or51h1, Or7d10, Or52e5, Or2t43, Or5ak24, Or2y15, Or5ac24, Or2l13, Or2at1,
Tas1r3, Or52l1, Or10ak8, Car6, Or4c11c, Or10p21, Or5d44, Tmc1, Or12d13, Or5af1, Opn5, Or2ah1, Or5w22, Pkd1l1, Or10al5, Or51a43, Or7a41, Or2j6, Or7g34, Or6c1, Tas2r117, Or8g53, Gja10, Or7a36, Or8h6,
Or7e165, Or4a66, Or55b4, Tlr1, Or56b1b, Or2a5, Or8b51, Tas2r120, Or2p2, Or51aa5, Or2t26, Or10b1, Mkks, Or52m2, Or8h7, Or12k5, Gm7609, Ntsr1, Or8b57, Or1l4, Or8k22, Or5b107, Or2h15, Or6a2, Or51m1,
Adora1, Or6k4, Or4p21, Or13c3, Or6c210, Pkd1l3, Or8g52, Or6b9, Or2b28, Or2ak6, Or13c7c, Or10d1b, Or1o11, Or6k6, Or6c8b, Vmn2r4, Reep6, Pjvk, Or3a1b, Or9r3, Or5ae2, Or5aq1b, Or4a75, Or4c15b, Or1i2,
Or9s13, Or8c10, Or2c1, Or5p55, Or4d2b, Or4c124, Or1f19, Cxcr4, Or52ab7, Or4f7, Or5an10, Or5w18, Or12k8, Grik2, Or4f62, Or1p1c, Or5w16, Or5b21, Or2f2, Tas2r125, Or1e26, Casr, Or4p4, Sod2, Pde6d,
Or6c68, Cacna2d4, Or5p79, Or2y11, Or5g25, Or5bb10, Or4c29, Or13a22, Or51g2, Tas2r138, Irx6, Col11a1, Gpr52, Or2ag16, Or4c125, Or5p59, Fyn, Tas2r102, Tas2r131, Tas2r136, Or2d3c, Ssc5d, Or5d36, Rtp2, Cep250,
Or8h10, Or2ag15, Or8k38, Or5p60, Or7g32, Or5ak25, Or6d12, Arrb1, Myc, Or10g9b, Or9a7, Or9k7, Or7e175, Or2ag1, Or1ad1, Guca1a, Atp8a2, Or4a27, Or8b8, Or51q1c, Or4c3, Or4k47, Or10ag52, Or2d4, Or13p10,
Or13p8, Lats2, Or8d2, Or4l15, Or7g20, Tas2r144, Or7g28, Or4f54, Or6c69c, Or2ag1b, Or5d40, Or6c5c, Or5b105, Or52w1, Or5b109, Bace1, Or5k1, Or7e169, Or14j9, Sox2, Or13a27, Itga2, Kcnk4, Or8g37, Or10ad1,
Or6z1, Or1p1, Or10x1, Or2t49, Or4e2, Or4x11, Or13a21, Or11g7, Or4c99, Or2a12, Kcna1, Or13a24, Cngb1, Or8k18, Or6e1, Or5b12b, Or7g22, Or51s1, Or4k38, Or5i1, Or14a260, Or9g4, Or10al2, Or6c5b, Htr2a,
Or4p18, Or5w10, Or5al6, Tas2r140, Or56a3, Tlr9, Or52r1b, Vmn2r1, Gucy2d, Gnat1, Or5b118, Or4f4b, Or9q1, Or5b24, Or52e8, Or4c105, Or7e174, Or1j17, Or4e1, Tas2r135, Naip2, Or2t29, Or51a39, Or5ac22, Or2o1,
Or5p51, Or6c66, Or8u10, Or2a25, Or2ak5, Or12d15, Tas2r137, Or4c127, Or5d39, Or1s2, Or2z2, Gnat3, Pcare, Or14j10, Or2t48, Or4c11b, Or8b1c, Or4k15b, Or5b123, Or5b94, Or5aq7, Or1l4b, Or2bd2, Or9i1, Vmn2r65,
Or4c12, Cds2, Or5be3, Or52n2b, Or2t6, Comt, Or6c69, Or5w15, Or10ag54, Or10a5, Cacnb3, Or8b39, Casp4, Or2y1f, Or2h2, Or11n2, Tas2r105, Tas2r118, Or2b6, Or5d47, Or56a41, Rest, Or10d1c, Or5b96, Or6c65,
Or8b12, Or6n2, Or5bw2, Or5p81, Or5p67, Or5p76, Or52h9, Tas1r1, Or5an11, Or8b54, Nr2f6, Or2at4, Tspo, Or5w12, Or7g27, Or5a21, Pecam1, Or11m3, Tmem87a, Or2y14, Or5b12, Or4n4b, Naip6, Or4k5, Stk3,
Scn10a, Or5b102, Or4a67, Or52a20, Vmn2r120, Or8k21, Eng, Or51f1, Nrg1, Or55b10, Cxcl12, Or4k35, Or4f57, Or9k2b, Or5m5, Cacnb4, Or52s19, Or10g7, Fap, Or5b120, Or5aq6, Or7g31, Or4c102, Or51l14, Ano1,
Or9i14, Grm6, Rbp4, Lrit1, Or1m1, Or4p19, Or4a68, Or51a8, Or5d18, Cacna1f, Or52h2, Or51ai2, Or4p20, Or51k2, Slc24a4, Or6p1, Trpv1, Or5h26, Or8b41, Or13a20, Or5m13, Or4k37, Or51h5, Or12e8, Or5t18,
Or4g17, Or7e178, Or2n1c, Or4c119, Or5d3, Reg3g, Or8h9, Or2ag20, Or8g54, Or2a54, Or8j3b, Crtam, Or6c75, Or5ae1, Or8c18, Or6b3, Or10u3, Or8w1, Prdm12, Tas2r107, Il18, Or2h1b, Or5w11, Or52e4, Or4a69,
Hpn, Or8b37, Or10al6, Or2d2b, Opn1mw, Htr7, Or5h25, Or5h22, Or4c116, Or5w1, Or4c10, Or5t15, Ahr, Or6c206, Or2w1b, Or6aa1, Or10j3b, Ppef2, Or12e14, Or4z4, Or4c10b, Or6n1, Or8i2, Or12d2, Or10g6,
Or9i2, Vmn2r6, Or13p3, Or7g19, Calml3, Or11h7, Or4f15, Or6c219, Or4k6, Opn3, Or2r2, Or52s1b, Or8g17, Or7e170, Or8k1, Or2a57, Or1e29, Or5m10b, Or5b101, Or2y10, Or12j4, Or5b95, Or5ak22, Or1e1f, Or52p2,
Tmc2, Tas2r143, Or4a15, Or5aq1, Or8k20, Or52a33, Or10v5, Or14j1, Or10h5, Or6c33, Or2f1b, Ccdc66, Or5t16, Or4a80, Or4p8, Or11h4b, Or2a14, Or10h1, Or10d4b, Or10g9, Or5p56, Or5k15, Or8k17, Or8k3, Or7e166,
Or5ac15, Or1ad6, Cav3, Or2n1e, Or8b9, Chrna9, Or52z13, Or9e1, Or4d11, Or6x1, Or8g30, Or5w1b, Or10s1, Or5p62, Or9m1b, Or10ac1, Or13p4, Or6c202, Or5m11, Or4f61, Or4a39, Vmn2r2, Or4c121, Dach1, Or51f2,
Or14j4, Or10p22, Or8b4, Or2ag2b, Or4f59, Or5g29, Or5v1b, Or2ag2, Or14j7, Or5p57, Or8j3c, Or5a3, Or6c76, Or6c74, Or4x13, Or4k15, Or5p5, Or52b4i, Or12e7, Or52d1, Or5w8, Atf2, Tas2r130, Or4c111, Or5k3,
Or4k36, Or2r3, Or5ac19, Clec7a, Or8k32, Or13n4, Or5b99, Tmem120a, Or1ab2, Or2ag13, Or52n4b, Or2y17, Or5an1, Tac1, Or4c58, Lbp, Or10ag56, Or7e177, Or4k44, Or51a7, Or13a18, Or5g27, Or5m9b, Or9i1b, Or7g35,
Or14j5, Or51a10, Tas2r114, Or1f12, Or6c215, Or52r1, Or56a5, Or4b1b, Or1x2, Tlr2, Or14j8, Or2h2c, Or8c17, Or14a257, Tgfb3, Or8d6, Or14p1, Sval2, Or1r1, Or52z15, Or2w3, Or11g24, Or10c1, Or10ag60, Or51f23,
Or5j1, Or8b35, Or4s2, Or13a1, Or2a56, Or5ac20, Or8u9, Or5al1, Or2ag17, Or10a49, Or2w3b, Or10w1, Or4c52, Or1e32

Gene list: GOBP_DETECTION_OF_STIMULUS
detection of stimulus
Exact source: GO:0051606
